# HIST1H2AC

Organism: Homo sapiens
Source: miEAA, miRTarBase mature

microRNAs (7):
hsa-miR-330-3p, hsa-miR-34a-5p, hsa-miR-98-5p, hsa-miR-629-5p, hsa-miR-504-5p, hsa-miR-92a-3p, hsa-miR-221-3p
